Organism: Rattus norvegicus
Source: NetPath, Enrichment Map gene sets
Note: members projected from human orthologs

Genes (7):
Akt2 Cga Fshb Fshr Grk4 Grk6 Map2k2

Pathway: FSH
